Methanococcus maripaludis S2: curated Gene Ontology annotations
Source: UniProt-GOA
Evidence codes: EXP inferred from experiment; IDA direct assay; IMP mutant phenotype; IPI physical interaction; ISS sequence or structural similarity

ATP binding (molecular function, GO:0005524)
- MMP1489 (Bifunctional NADP phosphatase/NAD kinase): enables, ISS

CAAX-protein geranylgeranyltransferase activity (molecular function, GO:0004662)
- rce1 (CAAX prenyl protease 2): NOT enables, IDA PMID:24291792

L,L-diaminopimelate:2-oxoglutarate transaminase activity (molecular function, GO:0010285)
- dapL (LL-diaminopimelate aminotransferase): enables, ISS; enables, IDA PMID:20418392

L-alanine dehydrogenase (NAD+) activity (molecular function, GO:0000286)
- ald (Alanine dehydrogenase): enables, IMP PMID:15659675

L-cysteine desulfhydrase activity (molecular function, GO:0080146)
- MMP1468 (L-cysteine desulfidase): enables, ISS

L-fuculose-phosphate aldolase activity (molecular function, GO:0008738)
- fucA (L-fuculose phosphate aldolase): enables, ISS

L-glutamine:D-fructose-6-phosphate transaminase (isomerizing) activity (molecular function, GO:0004360)
- glmS (Glutamine--fructose-6-phosphate aminotransferase [isomerizing]): enables, IDA PMID:18263721

L-malate dehydrogenase (NAD+) activity (molecular function, GO:0030060)
- mdh (Malate dehydrogenase): enables, ISS

L-malate dehydrogenase (NADP+) activity (molecular function, GO:0046554)
- mdh: enables, ISS

NAD binding (molecular function, GO:0051287)
- MMP1489: enables, ISS

NAD+ kinase activity (molecular function, GO:0003951)
- MMP1489: enables, ISS

NADP phosphatase activity (molecular function, GO:0019178)
- MMP1489: enables, ISS

O-phosphoseryl-tRNA(Sec) selenium transferase activity (molecular function, GO:0098621)
- spcS (O-phosphoseryl-tRNA(Sec) selenium transferase): enables, EXP PMID:17142313

RNA binding (molecular function, GO:0003723)
- fttA (Transcription termination factor FttA): enables, IDA PMID:34964713

RNA endonuclease activity (molecular function, GO:0004521)
- fttA: enables, IDA PMID:32857850; enables, IMP PMID:32857850

RNA ligase (GTP) activity (molecular function, GO:0170057)
- rtcB (tRNA-splicing ligase RtcB): enables, ISS

UDP-N-acetylglucosamine 2-epimerase activity (molecular function, GO:0008761)
- wecB (UDP-N-acetylglucosamine 2-epimerase): enables, IDA PMID:18263721

alanine:sodium symporter activity (molecular function, GO:0015655)
- agcS (Sodium/alanine symporter AgcS): enables, EXP PMID:30659158

endopeptidase activity (molecular function, GO:0004175)
- rce1: enables, IDA PMID:24291792

glutamine synthetase activity (molecular function, GO:0004356)
- glnA (Glutamine synthetase): enables, ISS

glycine-tRNA ligase activity (molecular function, GO:0004820)
- glyS (Glycine--tRNA ligase): enables, ISS

glycine:sodium symporter activity (molecular function, GO:0015375)
- agcS: enables, EXP PMID:30659158

identical protein binding (molecular function, GO:0042802)
- nrpR (Global nitrogen regulator NrpR): enables, IPI with UniProtKB:Q6LZL7 PMID:21070950

ornithine cyclodeaminase activity (molecular function, GO:0008473)
- MMP1218 (Ornithine cyclodeaminase): enables, EXP PMID:30636068

oxidoreductase activity, acting on the CH-OH group of donors, NAD or NADP as acceptor (molecular function, GO:0016616)
- wecC (UDP-N-acetyl-D-mannosamine dehydrogenase): enables, IDA PMID:18263721

peptidase activity (molecular function, GO:0008233)
- rce1: enables, IDA PMID:24291792

phosphoglucosamine mutase activity (molecular function, GO:0008966)
- glmM (Phosphoglucosamine mutase): enables, IDA PMID:18263721

protein binding (molecular function, GO:0005515)
- psmA (Proteasome subunit alpha): enables, IPI with UniProtKB:Q6LYS4 PMID:21499243; enables, IPI with UniProtKB:Q6LZD4 PMID:21499243
- MMP0914 (Conserved hypothetical archaeal protein): enables, IPI with UniProtKB:Q6LWU3 PMID:21499243; enables, IPI with UniProtKB:Q6M0L9 PMID:21499243
- psmB (Proteasome subunit beta): enables, IPI with UniProtKB:Q6M0L9 PMID:21499243
- MMP1611 (Proteasome assembly chaperone family protein): enables, IPI with UniProtKB:Q6LYS4 PMID:21499243

protein dimerization activity (molecular function, GO:0046983)
- glyS: enables, ISS

pyridoxal phosphate binding (molecular function, GO:0030170)
- dapL: enables, ISS

ribonuclease P activity (molecular function, GO:0004526)
- rnp1 (Ribonuclease P protein component 1): enables, IDA PMID:20675586
- rpl7ae (Large ribosomal subunit protein eL8): enables, IDA PMID:20675586
- rnp3 (Ribonuclease P protein component 3): enables, IDA PMID:20675586
- rnp4 (Ribonuclease P protein component 4): enables, IDA PMID:20675586
- rnp2 (Ribonuclease P protein component 2): enables, IDA PMID:20675586

sulfopyruvate decarboxylase activity (molecular function, GO:0050545)
- comE (Sulfopyruvate decarboxylase subunit beta): enables, ISS
- comD (Sulfopyruvate decarboxylase subunit alpha): enables, ISS

thiamine pyrophosphate binding (molecular function, GO:0030976)
- comE: enables, ISS

zinc ion binding (molecular function, GO:0008270)
- fucA: enables, ISS

cell surface (cellular component, GO:0009986)
- MMP0903 (Probable minor pilin MMP0903): located in, ISS
- MMP0709 (Probable minor pilin MMP0709): located in, ISS
- MMP0600 (Probable minor pilin MMP0600): located in, ISS
- MMP0601 (Probable minor pilin MMP0601): located in, ISS
- MMP0528 (Probable minor pilin MMP0528): located in, ISS

chromosome (cellular component, GO:0005694)
- fttA: located in, EXP PMID:32857850

cytoplasm (cellular component, GO:0005737)
- ald: located in, ISS
- rnp1: located in, IDA PMID:20675586
- rpl7ae: located in, IDA PMID:20675586
- rnp3: located in, IDA PMID:20675586
- rnp4: located in, IDA PMID:20675586
- rnp2: located in, IDA PMID:20675586
- glnA: located in, ISS

cytosol (cellular component, GO:0005829)
- ald: located in, ISS

extracellular region (cellular component, GO:0005576)
- MMP0903: located in, ISS
- MMP0709: located in, ISS
- MMP0600: located in, ISS
- MMP0601: located in, ISS
- MMP0528: located in, ISS

membrane (cellular component, GO:0016020)
- rce1: located in, IDA PMID:24291792

pilus (cellular component, GO:0009289)
- epdE (Major structural pilin EpdE): located in, EXP PMID:21075925
- MMP0903: located in, ISS
- MMP0709: located in, ISS
- MMP0600: located in, ISS
- MMP0601: located in, ISS
- MMP0528: located in, ISS

plasma membrane (cellular component, GO:0005886)
- rce1: located in, IDA PMID:24291792
- agcS: located in, EXP PMID:30659158

proteasome core complex, alpha-subunit complex (cellular component, GO:0019773)
- psmA: part of, ISS

ribonuclease P complex (cellular component, GO:0030677)
- rnp1: part of, IDA PMID:20675586
- rpl7ae: part of, IDA PMID:20675586
- rnp3: part of, IDA PMID:20675586
- rnp4: part of, IDA PMID:20675586
- rnp2: part of, IDA PMID:20675586

CAAX-box protein processing (biological process, GO:0071586)
- rce1: involved in, IDA PMID:24291792

DNA-templated transcription termination (biological process, GO:0006353)
- fttA: involved in, IDA PMID:32857850; involved in, IDA PMID:34964713

L-alanine catabolic process (biological process, GO:0042853)
- ald: involved in, ISS

L-lysine biosynthetic process (biological process, GO:0009085)
- dapL: involved in, IDA PMID:20418392

coenzyme M biosynthetic process (biological process, GO:0019295)
- comE: involved in, IDA PMID:24151448; involved in, IMP PMID:24151448
- comD: involved in, ISS

proteolysis (biological process, GO:0006508)
- rce1: involved in, IDA PMID:24291792

tRNA 5'-leader removal (biological process, GO:0001682)
- rnp1: involved in, IDA PMID:20675586
- rpl7ae: involved in, IDA PMID:20675586
- rnp3: involved in, IDA PMID:20675586
- rnp4: involved in, IDA PMID:20675586
- rnp2: involved in, IDA PMID:20675586
